# B cell activation

Organism: Homo sapiens
Source: Harmonizome dataset GO Biological Process Annotations 2023
Set type: biological process
Association: gene-biological process associations from curated gene annotations
Measurement: association by literature curation

The change in morphology and behavior of a mature or immature B cell resulting from exposure to a mitogen, cytokine, chemokine, cellular ligand, or an antigen for which it is specific. (Gene Ontology, GO_0042113)

Genes (93):
IFNA4, CD40, FLT3, IL10, IL4, IFNA2, FCRLA, ITGA4, PHB2, IFNA7, BANK1, VCAM1, IL11, ITGB1, FNIP1, SLC25A5, IFNA8, PTPN2, IFNW1, CD86, HHEX, PTPRC, SLC39A7, LAX1, PIK3CD,
PIK3R1, IFNA6, TPD52, TOP2B, DNAJB9, TCF3, KIT, ZBTB7A, IFNB1, IFNA1, MSH2, CASP8, IFNA21, EPHB2, PIK3R3, IFNA16, RASGRP1, LAT2, AQP8, HDAC5, PIK3R2, PHB1, ZAP70, GPR183, CD70,
MEF2C, BLNK, DCAF1, PRKCB, HSPD1, RAG1, AICDA, CD79A, AKAP17A, PLCG2, MALT1, CD40LG, HDAC4, RAG2, NHEJ1, IFNE, BTK, LYL1, RABL3, CD79B, CR2, MS4A1, IFNA17, GPS2, IFNA5,
IFNA14, ADGRG3, CHRNA4, PAX5, JAK3, BCL2, IFNA10, NFAM1, IFNK, ADAM17, HDAC9, CHRNB2, KLF6, CLCF1, CTPS1, PTPRJ, CEBPG, CD22

Link: http://amigo.geneontology.org/amigo/term/GO_0042113
